# wall

Organism: Homo sapiens
Source: Harmonizome dataset GeneRIF Biological Term Annotations
Set type: biological term
Association: gene-biological term associations from literature-supported statements describing functions of genes
Measurement: association by literature curation

Genes (220):
MAPK1 MMP2 CD207 PLIN2 HTN3 LIMK1 REG4 MTHFR GLI2 SELE MGP NPY HMOX1 ICAM1 RPH3A ADRB2 USF1 CYBA CRP FGF2 PDGFB CXCL8 CCR8 LAMA4 DEFB103B
NOD2 TGFBR1 LTC4S APOE NCAM1 VIP IL6 F2R CREG1 REN LPP TP53 FLT4 MMP8 BAX TXN TIMP3 CCND1 MFGE8 IL10 SOX10 ANXA7 HPSE APOA1 CD40LG
CLEC3B BMP4 SFTPC SERPINB5 GATA6 LMNA UCP2 VASN APP PEPD MMP13 BIRC5 PRKG1 SELP CCR2 APOB VDAC1 ERBB2 TNNI3 CDK6 VEGFA ZIC3 PALLD LGALS1 TNFRSF11B
VIPR1 REG3A SFTPD IL1B ACE KLF5 TLR6 TLR4 CAPN1 MBL2 EGR1 VCAN CASP3 NEWENTRY TGFB1 NPPC SHH IGF1R HGF A2M CSF2 AHSG PARP1 CYGB TLR3
LRP1 JUN ESR2 CAPN2 GSTP1 ACHE PKN1 CXCL12 WASL EFEMP2 MSX2 TFPI CTHRC1 DEFA1 ALOX5AP IFNG MPO NOX1 ELN CAV1 TIMP2 CCL2 PLA2G2A PTEN IL1R2
TNF ADIPOQ LEPR TGFB2 ANGPTL2 NCR2 CYBB TMEM97 TIMP1 MSX1 ADAM33 SLPI SLC2A10 VWF CCN2 EDN1 TXNDC15 CXCR4 MMP9 LIPG BGN CGB3 HOXA13 PDE5A KL
IL18 PLA2G10 GLI3 CALD1 AGER SCARB1 IGFBP1 MKI67 BSG DSG3 NPPB ESR1 AKT1 CCL3 IL23A DCN LPL F3 DES CCL13 LGALS9 FLT1 NOS2 PTGES FBLN1
MMP1 TNC NFKB1 ABCG8 ABCA1 RUNX2 NR4A3 APOA5 COL1A2 KDR GZMB LEP EFEMP1 PLAUR CLEC7A PTGS2 CCL20 RNASE7 F2 FLCN NOS3 FUT3 LCAT AGT SDC4
GNB3 TNFRSF18 VKORC1 CYP1B1 SPP1 TLR2 FLNA CD276 KCNJ5 PPP1R14A ACSM3 ITGB1 LCN2 MIR145 PDE2A VIM RNH1 PRF1 COL16A1 GP6
